Relations of Homo sapiens SNX27 in curated interaction databases, through Pathway Commons

SNX27 interacts with AAAS (BioGRID) [PMID 34315543]; ABCA7 (BioGRID) [PMID 34315543]; ABCC4 (BioGRID) [PMID 22411990, 31541095, 34315543]; ABL2 (BioGRID) [PMID 34315543]; ABLIM1 (BioGRID) [PMID 34315543]; ABRAXAS2 (BioGRID) [PMID 34315543]; ABTB2 (BioGRID) [PMID 34315543]; ACAP2 (BioGRID) [PMID 34315543]; ACE2 (IntAct/BioGRID) [PMID 33436498, 34835087, 35022217, 36057605, 888800000366]; ADD1 (BioGRID) [PMID 34315543]; ADGRL1 (BioGRID) [PMID 34315543]; ADRB2 (BioGRID) [PMID 28388416]; AFDN (BioGRID) [PMID 34315543]; AFTPH (BioGRID) [PMID 34315543]; AGMAT (BioGRID) [PMID 34315543]; AGO2 (BioGRID) [PMID 34315543]; AHDC1 (BioGRID) [PMID 34315543]; AHNAK2 (BioGRID) [PMID 34315543]; AHSG (IntAct/BioGRID) [PMID 28514442, 33961781]; AKAP10 (BioGRID) [PMID 34315543]; AKT2 (IntAct/BioGRID) [PMID 21988832, 34315543]; ALB (IntAct/BioGRID) [PMID 28514442, 33961781]; AMMECR1L (BioGRID) [PMID 34315543]; ANKFY1 (BioGRID) [PMID 34315543, 35831314]; ANKRD27 (BioGRID) [PMID 34315543].
SNX27 interacts with ANKRD28 (BioGRID) [PMID 34315543]; ANKRD50 (BioGRID) [PMID 34315543]; ANKS1A (BioGRID) [PMID 34315543]; ANO6 (BioGRID) [PMID 34315543]; AP3M1 (BioGRID) [PMID 34315543]; APOA1 (IntAct/BioGRID) [PMID 28514442, 33961781]; APOA2 (BioGRID) [PMID 33961781]; APOA4 (IntAct/BioGRID) [PMID 28514442, 33961781]; APP (BioGRID) [PMID 23382219]; ARF6 (BioGRID) [PMID 34315543]; ARHGAP39 (BioGRID) [PMID 34315543]; ARHGAP42 (BioGRID) [PMID 34315543]; ARHGEF7 (BioGRID) [PMID 31541095, 34315543]; ARID1A (BioGRID) [PMID 34315543]; ARID5B (BioGRID) [PMID 34315543]; ASNSD1 (BioGRID) [PMID 34315543]; ATAD1 (BioGRID) [PMID 34315543]; ATF1 (BioGRID) [PMID 34315543]; ATF2 (BIND) [PMID 15546613]; ATG9A (BioGRID) [PMID 34369648]; ATP1B3 (BioGRID) [PMID 34315543]; ATP2B4 (BioGRID) [PMID 34315543]; ATP5F1D (BioGRID) [PMID 34315543]; ATP6V0A1 (BioGRID) [PMID 34315543]; ATP7A (BioGRID) [PMID 31541095].
SNX27 interacts with BABAM1 (BioGRID) [PMID 34315543]; BCAS2 (BioGRID) [PMID 34315543]; BCL10 (BioGRID) [PMID 34315543]; BPIFA1 (IntAct/BioGRID) [PMID 28514442, 33961781]; BPIFB1 (IntAct/BioGRID) [PMID 28514442, 33961781]; BRCC3 (BioGRID) [PMID 34315543]; BRD2 (BioGRID) [PMID 34315543]; BRD3 (BioGRID) [PMID 34315543]; BTF3L4 (BioGRID) [PMID 34315543]; BUD13 (BioGRID) [PMID 34315543]; C12orf57 (BioGRID) [PMID 34315543]; C1R (BioGRID) [PMID 34315543]; C1orf43 (BioGRID) [PMID 34315543]; C3 (IntAct/BioGRID) [PMID 28514442, 33961781]; C3orf18 (BioGRID) [PMID 33961781]; C4A (IntAct/BioGRID) [PMID 28514442, 33961781]; C5orf24 (BioGRID) [PMID 34315543]; C6orf58 (IntAct/BioGRID) [PMID 28514442, 33961781]; C8orf33 (BioGRID) [PMID 34315543]; CACYBP (BioGRID) [PMID 34315543]; CALU (BioGRID) [PMID 34315543]; CAMSAP3 (BioGRID) [PMID 34315543]; CAPZA1 (BioGRID) [PMID 34315543, 35831314]; CAPZA2 (BioGRID) [PMID 34315543]; CAPZB (BioGRID) [PMID 34315543, 35831314].
SNX27 interacts with CARTPT (BioGRID) [PMID 33961781]; CCDC34 (BioGRID) [PMID 34315543]; CCL25 (BioGRID) [PMID 33961781]; CCZ1 (BioGRID) [PMID 34315543]; CCZ1B (BioGRID) [PMID 34315543]; CDC25C (IntAct) [PMID 37219487]; CDK16 (BioGRID) [PMID 26186194, 33961781]; CDK2AP1 (BioGRID) [PMID 34315543]; CDKL5 (BioGRID) [PMID 34315543]; CDS1 (IntAct/BioGRID) [PMID 28514442, 33961781]; CEBPZ (BioGRID) [PMID 34315543]; CENPJ (IntAct/BioGRID) [PMID 26638075, 34315543]; CENPU (BioGRID) [PMID 34315543]; CENPV (BioGRID) [PMID 34315543]; CFAP298 (BioGRID) [PMID 34315543]; CFTR (IntAct/BioGRID) [PMID 26618866, 36012204]; CHPF (BioGRID) [PMID 34315543]; CHRDL1 (IntAct/BioGRID) [PMID 28514442]; CIAO2A (BioGRID) [PMID 34315543]; CIAO2B (BioGRID) [PMID 34315543]; CIT (BioGRID) [PMID 33961781, 34315543]; CKAP5 (BioGRID) [PMID 34315543]; CLU (BioGRID) [PMID 33961781]; CNOT3 (BioGRID) [PMID 34315543]; CNP (BioGRID) [PMID 34315543].
SNX27 interacts with COL5A3 (BioGRID) [PMID 34315543]; COPS9 (BioGRID) [PMID 33961781]; CP (IntAct/BioGRID) [PMID 28514442, 33961781]; CSNK1G2 (BioGRID) [PMID 34315543]; CST1 (IntAct/BioGRID) [PMID 28514442]; CST4 (IntAct/BioGRID) [PMID 28514442, 33961781]; CTNNA1 (BioGRID) [PMID 35831314]; CWC22 (BioGRID) [PMID 34315543]; CYC1 (BioGRID) [PMID 34315543]; DAXX (IntAct) [PMID 37219487]; DCAF6 (BioGRID) [PMID 34315543]; DCTN1 (BioGRID) [PMID 35831314]; DDX39A (BioGRID) [PMID 34315543]; DGKZ (BioGRID/HPRD) [PMID 17351151, 31541095, 34315543]; DHX38 (BioGRID) [PMID 34315543]; DHX40 (BioGRID) [PMID 34315543]; DIABLO (BioGRID) [PMID 34315543]; DMBT1 (IntAct/BioGRID) [PMID 28514442, 33961781]; DNAJB6 (BioGRID) [PMID 34315543]; DNAJC13 (BioGRID) [PMID 34315543]; DPP7 (BioGRID) [PMID 34315543]; DTL (BioGRID) [PMID 34315543]; DVL3 (BioGRID) [PMID 34315543]; E2F1 (BIND) [PMID 11799066, 11799067, 15706352, 15731768]; E2F2 (BIND) [PMID 15706352].
SNX27 interacts with E2F3 (BIND) [PMID 15706352]; E2F4 (BIND) [PMID 11799066, 11799067, 15525513, 15706352, 15782160, 15861133]; E2F7 (BioGRID) [PMID 34315543]; EEA1 (IntAct/BioGRID) [PMID 27173435, 31541095]; EGR2 (BIND) [PMID 11909874]; EGR3 (BIND) [PMID 11909874]; EHD2 (BioGRID) [PMID 34315543]; EIF1AD (BioGRID) [PMID 33961781]; EIF3M (BioGRID) [PMID 34315543]; EIF4B (BioGRID) [PMID 34315543]; EIF5 (BioGRID) [PMID 34315543]; ELAVL1 (BioGRID) [PMID 19322201]; ELOF1 (BioGRID) [PMID 34315543]; ELP1 (BioGRID) [PMID 34315543]; ENTR1 (BioGRID) [PMID 34315543]; ERCC5 (BioGRID) [PMID 34315543]; ERCC6L (BioGRID) [PMID 34315543]; ESR2 (BioGRID) [PMID 29509190]; ETF1 (BioGRID) [PMID 34315543]; EVA1B (BioGRID) [PMID 33961781]; EVI5 (BioGRID) [PMID 34315543]; EXOC4 (BioGRID) [PMID 34315543]; FAM124A (BioGRID) [PMID 33961781]; FAM234A (BioGRID) [PMID 34315543]; FAM53B (BioGRID) [PMID 27173435].
SNX27 interacts with FAM83B (BioGRID) [PMID 34315543]; FAS (BioGRID) [PMID 34315543]; FBXO3 (BioGRID) [PMID 34315543]; FCHSD2 (BioGRID) [PMID 34315543]; FEZ2 (BioGRID) [PMID 34315543]; FGA (IntAct/BioGRID) [PMID 28514442, 33961781]; FGB (IntAct/BioGRID) [PMID 28514442, 33961781]; FGG (IntAct/BioGRID) [PMID 28514442, 33961781]; FIG4 (IntAct/BioGRID) [PMID 28514442]; FNBP1 (BioGRID) [PMID 34315543]; FNBP1L (BioGRID) [PMID 34315543]; FOXM1 (BIND) [PMID 15654331]; FOXP4 (BioGRID) [PMID 34315543]; FRA10AC1 (BioGRID) [PMID 34315543]; FUS (BioGRID) [PMID 34315543]; GATAD1 (BioGRID) [PMID 34315543]; GC (BioGRID) [PMID 33961781]; GET4 (BioGRID) [PMID 34315543]; GIGYF1 (BioGRID) [PMID 34315543]; GIPC1 (BioGRID) [PMID 34315543]; GIT1 (BioGRID) [PMID 34315543]; GIT2 (BioGRID) [PMID 34315543]; GKAP1 (BioGRID) [PMID 34315543]; GOLPH3 (BioGRID) [PMID 34315543]; GPD2 (BioGRID) [PMID 34315543].
SNX27 interacts with GPR156 (IntAct/BioGRID) [PMID 28514442, 33961781]; GPX8 (BioGRID) [PMID 34315543]; GREM2 (BioGRID) [PMID 33961781]; GTF3C5 (BioGRID) [PMID 34315543]; HDAC8 (BioGRID) [PMID 34315543]; HEATR5A (BioGRID) [PMID 34315543]; HEATR5B (BioGRID) [PMID 34315543]; HLCS (IntAct/BioGRID) [PMID 21988832]; HMG20B (BioGRID) [PMID 34315543]; HMGN5 (BioGRID) [PMID 34315543]; HP (IntAct/BioGRID) [PMID 28514442, 33961781]; HPX (IntAct/BioGRID) [PMID 28514442, 33961781]; HSPA6 (BioGRID) [PMID 34315543]; HSPD1 (IntAct/BioGRID) [PMID 30021884]; HTATSF1 (BioGRID) [PMID 34315543]; IFI30 (BioGRID) [PMID 34315543]; IFITM3 (BioGRID) [PMID 34709727]; IGHA1 (IntAct) [PMID 28514442]; IGHA2 (IntAct) [PMID 28514442]; IGHG1 (IntAct) [PMID 28514442]; IGHG2 (IntAct) [PMID 28514442]; IGHG3 (IntAct) [PMID 28514442]; IGHG4 (IntAct) [PMID 28514442]; IGHM (IntAct/BioGRID) [PMID 28514442, 33961781]; IGLC2 (IntAct/BioGRID) [PMID 28514442].
SNX27 interacts with IGLC3 (IntAct) [PMID 28514442]; IGLL5 (IntAct/BioGRID) [PMID 28514442, 33961781]; INO80B-WBP1 (BioGRID) [PMID 34315543]; INSR (BioGRID) [PMID 23382219]; IPO8 (BioGRID) [PMID 34315543]; IVNS1ABP (BioGRID) [PMID 34315543]; JAK1 (BioGRID) [PMID 34315543]; JARID2 (BIND) [PMID 15542826]; JCHAIN (IntAct/BioGRID) [PMID 28514442, 33961781]; JUN (BIND) [PMID 15546613]; KATNA1 (BioGRID) [PMID 34315543]; KBTBD2 (BioGRID) [PMID 34315543]; KCNE3 (BioGRID) [PMID 33961781]; KCNK3 (IntAct) [PMID 36012204]; KCTD2 (BioGRID) [PMID 34315543]; KCTD3 (BioGRID) [PMID 34315543, 35271311]; KCTD5 (BioGRID) [PMID 34315543]; KDM5A (BIND) [PMID 15949438]; KIAA0930 (BioGRID) [PMID 34315543]; KIDINS220 (BioGRID) [PMID 31541095, 34315543]; KIF22 (BioGRID) [PMID 34315543]; KIF3C (BioGRID) [PMID 34315543]; KNG1 (IntAct/BioGRID) [PMID 28514442, 33961781]; KPNA4 (BioGRID) [PMID 34315543]; LACRT (IntAct/BioGRID) [PMID 28514442, 33961781].
SNX27 interacts with LACTB (BioGRID) [PMID 34315543]; LAMTOR1 (BioGRID) [PMID 34079125]; LCN1 (IntAct/BioGRID) [PMID 28514442, 33961781]; LCN2 (IntAct/BioGRID) [PMID 28514442, 33961781]; LEMD3 (BioGRID) [PMID 34315543]; LIX1L (BioGRID) [PMID 34315543]; LMBRD2 (BioGRID) [PMID 34315543]; LMO7 (BioGRID) [PMID 34315543]; LRFN1 (BioGRID) [PMID 34315543]; LRFN4 (IntAct/BioGRID) [PMID 22677168, 34315543]; LRRC1 (BioGRID) [PMID 34315543]; LRRC36 (IntAct/BioGRID) [PMID 28514442, 33961781]; LRRFIP2 (BioGRID) [PMID 34315543]; LRRK2 (IntAct) [PMID 31046837]; LSM3 (BioGRID) [PMID 34315543]; LSM7 (BioGRID) [PMID 34315543]; LTBP1 (BioGRID) [PMID 34315543]; LTF (IntAct/BioGRID) [PMID 28514442, 33961781]; LYZ (IntAct/BioGRID) [PMID 28514442]; MAN2B1 (BioGRID) [PMID 34315543]; MAP3K7 (BioGRID) [PMID 34315543]; MAP4 (BioGRID) [PMID 34315543]; MAPK12 (BioGRID) [PMID 34315543]; MAPK6 (BioGRID) [PMID 34315543]; MAPKAP1 (BioGRID) [PMID 34315543].
SNX27 interacts with MAPKAPK5 (BioGRID) [PMID 34315543]; MARCHF1 (BioGRID) [PMID 33961781]; MBD1 (BIND) [PMID 14633992]; MCC (IntAct/BioGRID) [PMID 19555689, 35271311]; MCM5 (BioGRID) [PMID 34315543]; MECP2 (BIND) [PMID 14633992]; MED6 (BIND) [PMID 15808511]; METTL26 (BioGRID) [PMID 34315543]; MFF (BioGRID) [PMID 34315543]; MGA (BioGRID) [PMID 34315543]; MICAL3 (BioGRID) [PMID 34315543]; MICU2 (BioGRID) [PMID 34315543]; MOB1A (BioGRID) [PMID 34315543]; MPHOSPH9 (BioGRID) [PMID 34315543]; MPP7 (BioGRID) [PMID 34315543]; MRAP2 (IntAct/BioGRID) [PMID 28514442]; MRPL16 (BioGRID) [PMID 34315543]; MRPL42 (BioGRID) [PMID 33961781]; MRPS27 (BioGRID) [PMID 34315543]; MRTFA (BioGRID) [PMID 34315543]; MSH2 (BioGRID) [PMID 26344197]; MSRB2 (BioGRID) [PMID 34315543]; MTARC2 (BioGRID) [PMID 34315543]; MTHFD1L (BioGRID) [PMID 34315543]; MTM1 (BioGRID) [PMID 34315543].
SNX27 interacts with MTMR12 (BioGRID) [PMID 34315543]; MTPN (BioGRID) [PMID 33961781]; MVB12A (BioGRID) [PMID 34315543]; MYC (BioGRID) [PMID 29467282]; MYCBP (BioGRID) [PMID 34315543]; NDUFB4 (BioGRID) [PMID 34315543]; NET1 (BioGRID) [PMID 34315543]; NLGN2 (BioGRID) [PMID 34315543]; NLGN4X (BioGRID) [PMID 34315543]; NOC4L (BioGRID) [PMID 34315543]; NPEPPS (BioGRID) [PMID 34315543]; NPTN (BioGRID) [PMID 34315543]; NSFL1C (BioGRID) [PMID 34315543]; NT5C2 (BioGRID) [PMID 34315543]; NTRK1 (BioGRID) [PMID 23382219, 25921289]; NUCB1 (BioGRID) [PMID 34315543]; NUCB2 (BioGRID) [PMID 34315543]; NUP43 (BioGRID) [PMID 34315543]; NUP85 (BioGRID) [PMID 34315543]; NYAP2 (BioGRID) [PMID 34315543]; ODR4 (BioGRID) [PMID 34315543]; ORM1 (IntAct/BioGRID) [PMID 28514442, 33961781]; OTUD4 (BioGRID) [PMID 34315543]; OTULIN (BioGRID) [PMID 31541095, 34315543, 35271311, 36398858, 37589075]; P3H2 (BioGRID) [PMID 34315543].
SNX27 interacts with PAFAH1B1 (BioGRID) [PMID 34315543]; PAK1 (BioGRID) [PMID 34315543]; PALM2AKAP2 (BioGRID) [PMID 34315543]; PARP1 (BIND) [PMID 15808511]; PDCD2L (BioGRID) [PMID 33961781, 34315543]; PDE8B (BioGRID) [PMID 34315543]; PDGFA (BioGRID) [PMID 34315543]; PFKFB2 (BioGRID) [PMID 34315543]; PFKFB3 (BioGRID) [PMID 34315543]; PGLS (BioGRID) [PMID 34315543]; PHLDA3 (BioGRID) [PMID 34315543]; PHLPP1 (IntAct/BioGRID) [PMID 19615732, 33397691, 34315543]; PHLPP2 (IntAct/BioGRID) [PMID 19615732, 27880917]; PI4KA (BioGRID) [PMID 34315543]; PIBF1 (IntAct/BioGRID) [PMID 27173435]; PIGR (IntAct/BioGRID) [PMID 28514442, 33961781]; PIH1D1 (BioGRID) [PMID 34315543]; PIP4K2C (BioGRID) [PMID 34315543]; PIP5K1A (BioGRID) [PMID 34315543]; PITHD1 (BioGRID) [PMID 34315543]; PKN3 (BioGRID) [PMID 34315543]; PKP4 (BioGRID) [PMID 34315543]; PLBD2 (BioGRID) [PMID 34315543]; PLCB3 (BioGRID) [PMID 34315543]; PLD1 (BioGRID) [PMID 34315543].
SNX27 interacts with PLEKHA2 (BioGRID) [PMID 34315543]; PLK1 (BioGRID) [PMID 34315543]; PLOD2 (BioGRID) [PMID 34315543]; PNPLA3 (IntAct/BioGRID) [PMID 21988832]; POGLUT3 (BioGRID) [PMID 34315543]; POLA2 (BioGRID) [PMID 34315543]; POLR2A (BIND) [PMID 15899964]; POP4 (BioGRID) [PMID 34315543]; PPFIBP1 (BioGRID) [PMID 34315543]; PPHLN1 (BioGRID) [PMID 34315543]; PPIA (BioGRID) [PMID 28514442, 33961781]; PPIB (BioGRID) [PMID 28514442, 33961781]; PPIL2 (BioGRID) [PMID 34315543]; PPM1B (BioGRID) [PMID 33961781, 34315543]; PPP1CB (BioGRID) [PMID 34315543]; PPP1R9B (BioGRID) [PMID 34315543]; PPP2R5A (BioGRID) [PMID 28514442]; PPP2R5B (BioGRID) [PMID 28514442, 33961781]; PPP2R5C (BioGRID) [PMID 28514442, 33961781]; PPP2R5D (BioGRID) [PMID 28514442, 33961781]; PPP4C (BioGRID) [PMID 34315543]; PPP4R2 (BioGRID) [PMID 34315543]; PPP4R3A (BioGRID) [PMID 34315543]; PRCC (BioGRID) [PMID 34315543]; PRKAA1 (BioGRID) [PMID 36736316].
SNX27 interacts with PRKAA2 (BioGRID) [PMID 36736316]; PRKD2 (BioGRID) [PMID 34315543]; PRKN (BioGRID) [PMID 35256949, 35509820]; PRKRIP1 (BioGRID) [PMID 34315543]; PROSER2 (IntAct/BioGRID) [PMID 28514442, 33961781]; PRPF31 (BioGRID) [PMID 34315543]; PRPS2 (BioGRID) [PMID 34315543]; PRR4 (IntAct/BioGRID) [PMID 28514442, 33961781]; PSMA4 (BioGRID) [PMID 34315543]; PSMD8 (BioGRID) [PMID 34315543]; PTEN (BioGRID) [PMID 28675297, 29117568, 30631154, 32249768]; PTPRQ (IntAct) [PMID 27173435]; RAB7A (BioGRID) [PMID 35831314]; RAE1 (BioGRID) [PMID 34315543]; RANBP9 (BioGRID) [PMID 34315543]; RAPGEF2 (BioGRID) [PMID 34315543]; RAPGEF6 (BioGRID) [PMID 34315543]; RASAL2 (BioGRID) [PMID 34315543]; RASSF1 (IntAct/BioGRID) [PMID 26186194, 28514442, 33961781, 34315543]; RB1 (BIND) [PMID 15949438]; RBL2 (BIND) [PMID 15525513, 15861133]; RBM10 (BioGRID) [PMID 34315543]; RBM15 (BioGRID) [PMID 34315543]; RBM5 (BioGRID) [PMID 34315543]; RBM6 (BioGRID) [PMID 34315543].
SNX27 interacts with RCN2 (BioGRID) [PMID 34315543]; RELA (BioGRID) [PMID 27609421]; REXO2 (BioGRID) [PMID 34315543]; RHOBTB1 (BIND) [PMID 15949438]; RHOC (BioGRID) [PMID 31871319, 34315543]; RHPN2P1 (BioGRID) [PMID 34315543]; RICTOR (BioGRID) [PMID 34315543]; RIPOR1 (BioGRID) [PMID 34315543]; RNF31 (BioGRID) [PMID 31541095]; ROCK1 (BioGRID) [PMID 34315543]; RPL35A (BioGRID) [PMID 33961781]; RPP30 (BioGRID) [PMID 34315543]; RPS15 (BioGRID) [PMID 34315543]; RPS6KA1 (BioGRID) [PMID 30726710]; RPS6KA3 (BioGRID) [PMID 34315543]; RWDD2B (BioGRID) [PMID 34315543]; S100A16 (BioGRID) [PMID 34315543]; SAP18 (BioGRID) [PMID 34315543]; SBF1 (BioGRID) [PMID 34315543]; SCD (BioGRID) [PMID 34315543]; SCGB1D1 (IntAct/BioGRID) [PMID 28514442, 33961781]; SCGB2A1 (IntAct/BioGRID) [PMID 28514442, 33961781]; SEC23B (BioGRID) [PMID 34315543]; SEC24A (BioGRID) [PMID 34315543]; SEC24B (BioGRID) [PMID 34315543].
SNX27 interacts with SEC61A1 (BioGRID) [PMID 34315543]; SELP (BioGRID) [PMID 23382219]; SEMA4C (BioGRID) [PMID 34315543]; SEPTIN11 (BioGRID) [PMID 34315543]; SERPINA1 (IntAct/BioGRID) [PMID 28514442, 33961781]; SERPINA3 (IntAct/BioGRID) [PMID 28514442, 33961781]; SH3BP4 (BioGRID) [PMID 34315543]; SHC1 (BioGRID) [PMID 34315543]; SHKBP1 (BioGRID) [PMID 34315543, 35271311]; SKA1 (BioGRID) [PMID 34315543]; SLC12A4 (BioGRID) [PMID 34315543]; SLC16A1 (BioGRID) [PMID 34315543]; SLC1A3 (BioGRID) [PMID 34315543]; SLC1A5 (BioGRID) [PMID 34315543]; SLC25A4 (BioGRID) [PMID 34315543]; SLC2A1 (BioGRID) [PMID 29117568, 31541095]; SLC4A7 (BioGRID) [PMID 34315543, 35271311]; SLITRK5 (BioGRID) [PMID 34315543]; SMAD2 (BioGRID) [PMID 34315543]; SMAP1 (BioGRID) [PMID 34315543]; SMARCA4 (BIND) [PMID 15780937]; SMYD3 (BioGRID) [PMID 34315543]; SNAP29 (BioGRID) [PMID 34315543]; SNX1 (BioGRID) [PMID 34315543, 35831314]; SNX2 (BioGRID) [PMID 35831314].
SNX27 interacts with SNX5 (BioGRID) [PMID 34315543, 35831314]; SNX6 (BioGRID) [PMID 34315543, 35831314]; SORBS2 (BioGRID) [PMID 34315543]; SPANXN4 (BioGRID) [PMID 33961781]; SPIN1 (BioGRID) [PMID 34315543]; SPIN3 (BioGRID) [PMID 34315543]; SPIN4 (BioGRID) [PMID 34315543]; SPINDOC (BioGRID) [PMID 34315543]; SRP9 (BioGRID) [PMID 34315543]; SRSF10 (BioGRID) [PMID 34315543]; SRSF8 (BioGRID) [PMID 34315543]; SSR1 (BioGRID) [PMID 34315543]; STAT1 (BioGRID) [PMID 34315543]; STAT3 (BioGRID) [PMID 34315543]; STEAP3 (BioGRID) [PMID 31541095, 34315543]; STK19 (BioGRID) [PMID 34315543]; STK38 (BioGRID) [PMID 34315543]; STK38L (BioGRID) [PMID 34315543]; STOM (BioGRID) [PMID 34315543]; SUMO2 (BioGRID) [PMID 32786267]; SUN2 (BioGRID) [PMID 34315543]; SYNJ1 (BioGRID) [PMID 34315543]; SYT16 (IntAct) [PMID 37219487]; TAB1 (BioGRID) [PMID 34315543]; TAB2 (BioGRID) [PMID 34315543].
SNX27 interacts with TAB3 (BioGRID) [PMID 34315543]; TACR3 (BioGRID) [PMID 33961781]; TAF1 (BIND) [PMID 15899964, 15988478]; TAFA3 (IntAct/BioGRID) [PMID 28514442, 33961781]; TANC1 (BioGRID) [PMID 34315543]; TANC2 (BioGRID) [PMID 33961781, 34315543]; TBC1D5 (BioGRID) [PMID 34315543, 35831314]; TCEANC2 (BioGRID) [PMID 34315543]; TF (IntAct/BioGRID) [PMID 28514442, 33961781]; TGFBI (BioGRID) [PMID 34315543]; TGFBR1 (BioGRID) [PMID 34315543]; TGM1 (BioGRID) [PMID 33961781]; TGOLN2 (IntAct/BioGRID) [PMID 29568061]; THEM6 (BioGRID) [PMID 34315543]; THRA (BIND) [PMID 15808511]; TIGD6 (IntAct/BioGRID) [PMID 26496610]; TJP1 (BioGRID) [PMID 34315543]; TJP2 (BioGRID) [PMID 34315543]; TLL2 (BioGRID) [PMID 34315543]; TMEM209 (BioGRID) [PMID 34315543]; TMEM45A (BioGRID) [PMID 34315543]; TMEM74 (BioGRID) [PMID 33961781]; TNF (BioGRID) [PMID 34315543]; TNRC6B (BioGRID) [PMID 34315543]; TRAF7 (BioGRID) [PMID 34315543].
SNX27 interacts with TRIM25 (BioGRID) [PMID 29117863]; TRIM27 (BioGRID) [PMID 34315543]; TRIM28 (BioGRID) [PMID 29955894]; TRIM67 (BioGRID) [PMID 36215168]; TRIP4 (BioGRID) [PMID 34315543]; TRIP6 (BioGRID) [PMID 34315543]; TSEN34 (BioGRID) [PMID 34315543]; TTC17 (BioGRID) [PMID 34315543]; TTC7A (BioGRID) [PMID 34315543]; TTR (IntAct/BioGRID) [PMID 28514442, 33961781]; TUBGCP2 (BioGRID) [PMID 34315543]; UBC (BioGRID) [PMID 34315543]; UBE2E1 (BioGRID) [PMID 34315543]; UBE3A (BioGRID) [PMID 34315543]; UBXN4 (BioGRID) [PMID 34315543]; UBXN6 (BioGRID) [PMID 34315543]; USB1 (IntAct/BioGRID) [PMID 26496610]; USP15 (BioGRID) [PMID 34315543]; USP25 (BioGRID) [PMID 34315543]; USP33 (BioGRID) [PMID 34315543]; USP5 (BioGRID) [PMID 34315543]; USP6NL (BioGRID) [PMID 34315543]; USP7 (BioGRID) [PMID 34315543]; VANGL1 (BioGRID) [PMID 34315543]; VPS26A (BioGRID) [PMID 29117568, 31541095, 35831314].
SNX27 interacts with VPS26B (IntAct/BioGRID) [PMID 26186194, 28514442, 33961781, 34315543]; VPS29 (BioGRID) [PMID 35271311, 35831314]; VPS35 (IntAct/BioGRID) [PMID 24980502, 34315543, 35271311, 35831314]; VPS41 (BioGRID) [PMID 34315543]; VWA8 (BioGRID) [PMID 34315543]; WAPL (BioGRID) [PMID 34315543]; WARS1 (BioGRID) [PMID 34315543]; WASH3P (BioGRID) [PMID 34315543]; WASHC1 (BioGRID) [PMID 34315543]; WASHC2A (BioGRID) [PMID 34315543]; WASHC2C (BioGRID) [PMID 34315543, 35831314]; WASHC3 (BioGRID) [PMID 34315543]; WASHC4 (BioGRID) [PMID 34315543]; WASHC5 (BioGRID) [PMID 34315543]; WDR26 (BioGRID) [PMID 34315543]; WDR45B (BioGRID) [PMID 34315543]; XIAP (BioGRID) [PMID 34315543]; XPA (BioGRID) [PMID 34315543]; XPR1 (BioGRID) [PMID 34315543]; YAP1 (BioGRID) [PMID 34315543]; YWHAE (BioGRID) [PMID 34315543]; YWHAG (BioGRID) [PMID 34315543]; ZBED1 (BioGRID) [PMID 34315543]; ZBTB33 (BIND) [PMID 15543138]; ZBTB5 (BioGRID) [PMID 34315543].
SNX27 interacts with ZC3H13 (BioGRID) [PMID 34315543]; ZFAND1 (BioGRID) [PMID 34315543]; ZG16B (IntAct/BioGRID) [PMID 28514442, 33961781]; ZNF512B (BioGRID) [PMID 33961781]; ZNF639 (BioGRID) [PMID 34315543]; ZRANB1 (BioGRID) [PMID 35944360]; ZYX (BioGRID) [PMID 34315543].